Transcription factor: DNMT3A (DNA methyltransferase 3 alpha)
Species: Homo sapiens
Database: TFLink, small- and large-scale evidence

Targets (569):
KMT2A, EIF2B1, BCAP29, FMC1, PLD1, LYRM4, IL2, ATP8A1, FAM228A, OXSR1, STK35, IBA57, POLR2M, LRRFIP2, UBR1, PAXBP1, SLC27A4, RANBP2, RHOBTB3, PEF1, POLR3F, TMEM260, EPHB2, BRAF, AAGAB,
GOSR2, IFT80, FAM227A, COPS7B, PHKA2, RNASE11, SFRP1, WDR45B, PPP3R1, RAD54B, ZNF839, TRAPPC2B, C19orf48P, GNPTG, AKAP13, BRPF1, API5, PPIL4, HSP90AA1, RNASEK, TMUB2, FANK1, CPEB4, SELENOW, ANKLE2,
R3HDM2, MYOM2, ATG16L2, EEF1D, MYO3B, GTF2H3, CWC25, MYB, SLC7A5, RFFL, CALM3, MCRIP2, ZNF10, EIF4A3, COMTD1, SAV1, PPP6R3, HAUS8, MYLK, MGRN1, REXO1, MICAL3, RAB11B, CTNNB1, IPO13,
RBBP8, COQ7, ATP9B, HSPD1, CETN3, LASP1, TXNL4A, CREB1, ATF7-NPFF, ELOVL5, GATC, EMD, TARDBP, BLCAP, USP36, SLC6A15, CCDC107, IGF1R, RNF44, PSCA, GNB1, FBXL2, ESYT2, CENPE, TTC5,
DOHH, C2orf78, CCT4, HADHB, MYO9B, PRMT9, OPA3, PROS1, CCDC83, RNF215, HINT3, ZC3H18, EMC10, PCBP2, CDC45, SNX12, DPP9, MARCHF7, TLE1, PAK1IP1, HSPE1-MOB4, DYNC1LI2, ILF2, TTLL7, EIF3B,
CDON, COX7A2L, KPTN, FUS, RNF19A, DENR, SPDYA, TRIM33, AGBL5, PSIP1, MARCHF6, G6PD, EWSR1, PRP4K, DAP3, ZFAND2B, UHRF2, POLR2L, ZNF219, CLCN3, RABEP1, UBC, STK38L, RNASE4, TOB1,
VDAC2, TADA3, TIMM22, BCAR3, HMGN4, MROH8, KNL1, PSMG2, CREBBP, FBXO9, DZANK1, ZSWIM6, RNF126, CENPP, NUP205, CSNK1G2, H2BC15, CDH6, GRIPAP1, ACBD4, PAXIP1, HADHA, STX6, MVK, DHX29,
KANSL1, HECA, CYP4V2, STK10, RBKS, VAPB, SMURF1, TMEM259, SRRM2, PAK1, HSPA6, FOSB, ZNF395, DOT1L, SHF, ZNF35, CCDC85C, KIAA0319L, INAVA, JOSD2, PNO1, RPS29, MLST8, ADGRL2, SRD5A1,
ITGA9, TST, COMMD1, RRM2B, TCF12, CBY1, PTDSS1, SLC35F3, CAPN8, B4GAT1, YAE1, RALGAPA1, ZNF300, GON4L, KCNAB2, ATG101, BUB1B, GBA1, CDKL4, JUP, CTDP1, CBX3, DGUOK, PPM1L, ALG6,
KRT6A, MAP3K21, LSR, SNX14, LCP1, ALDH4A1, SH3GL1, SHLD3, ESR1, LRP3, ZNF628, FOXJ3, CDKN1A, ARPC4-TTLL3, OXR1, FAM13B, CHTF18, CHD2, CA11, ENAH, C1D, TRAPPC2, RAPGEF1, SNX16, RPN2,
PHRF1, CFAP221, H2AC11, KRT17, RNF166, SPOP, MYL12B, EFTUD2, TM9SF1, LSM12, CATSPER2, MAPKAPK5, TRIAP1, PLXDC1, TSLIG3B, FAM187A, ZNF891, TRAPPC3, GLYATL1, DDX18, C15orf61, MAP1LC3A, TPBG, SPDL1, HROB,
KDM3B, UBB, LAMB1, TMPRSS7, PHF12, SACM1L, HYAL2, JARID2, ANKMY2, TRAJ38, KBTBD3, NSUN2, HJV, DOK1, RHBDD3, STAM2, FLCN, SLC35E2A, ALG1, ILRUN, MPST, CAPRIN1, ZC3H8, DHRS13, RNASEK-C17orf49,
TGFBR1, NCOA7, FBXO33, GPCPD1, NDST2, CASP9, SRRM5, AP2A2, KICS2, WDPCP, PSMB3, ATG16L1, METTL26, MAP3K7CL, UBE2B, RITA1, C21orf91, SUPV3L1, ELL2, ANKRD22, COL4A6, TJP2, ICE1, ANG, FRAT1,
HES4, WHR1, PDAP1, FRAT2, SMC2, KTN1, ARIH1, RNASEH2A, NDUFA10, EOLA2, NSUN4, RBM17, ZNF547, VTI1B, PLPP5, ITPRIP, FARS2, ZEB2, MED16, MLLT10, DCBLD2, SNX8, PAWR, PHC1, DDX54,
IGFBP3, NDUFS7, ATAD3B, INPP5F, SUDS3, ABL2, CDKN2A, KRTAP4-6, CEP76, EED, MTCH1, VARS1, ALOXE3, CMC2, TIGD5, CFAP96, MBD3, CTU2, SMC3, C6orf52, NPIPB8, NFYB, SASH1, CDK11A, MIA2,
GARS1, CDC14B, SEC23B, PPEF1, RAB28, GARIN5A, DBP, LTA4H, PKNOX1, RPUSD1, SSU72, MAP7D1, ZNF576, RABL2A, PAK6, FGF7, TIA1, RFX3, ALDH3B2, RNF217, RMND5B, SH3D19, SEC11C, LIAS, C11orf68,
FN1, DGAT2, CENPB, LCE1C, ABHD6, IRGQ, TMEM154, CDIPT, CACTIN, RBMXL2, SETD5, BAZ2B, RTF2, ISG20L2, PPP5D1P, MYNN, MED29, SLC35E2B, GSTA4, GNAS, ADGRF2P, CDKL3, NOL8, FEM1A, RRAS2,
RIMKLB, POLR3E, ZBTB21, SETDB1, BTBD9, SLBP, ARPC4, CALM2, POLG, ARID1B, HSPE1, H4C1, APOA1, PDE6D, FOS, CNOT6, VPS37B, UROS, ACTR10, BCL6, SHOC1, NEK7, PLEKHG2, FKBP1A, POLR2B,
TRAPPC13, BCL2A1, ING4, PIK3R3, CFAP418, C2orf42, TMEM250, MNAT1, TSPAN31, MAGOHB, TDRD7, SFRP5, ATXN2L, NAGPA, TMEM167A, XRCC4, ASAH1, GET3, EIF4ENIF1, NOP56, TRIM41, LOXL3, TSPAN4, BZW2, TAF13,
BRAT1, CDK16, NR6A1, FBXO31, GPATCH2L, GOLM2, UFSP2, DISP3, CPSF2, ATF7, CENPN, ATP1B3, POU5F1, ADARB1, ATMIN, DRAP1, NOTUM, TSR3, DCTN1, RAB11A, TRAJ7, ATP6V1A, PDE4A, CALM1, TCP11L2,
RPL14, INTU, CD164, ISG15, IL17A, NUDT18, MDH1, WBP4, LIG4, SS18, JOSD1, CDH17, JRK, PDLIM5, MAP2, GGNBP2, AASDHPPT, C2CD5, UPF2, DXO, PPP1R13L, MTERF3, GNB2, SMARCC2, PRMT5,
NUB1, YY1AP1, NDUFB1, PWWP3A, POLR1G, SRI, BCCIP, PFDN4, PGK1, RAD23A, SETD1A, DNAAF10, IQCH, PDCD2L, METTL25B, TRIM23, UFD1, ACOT7, RPL19, POT1, CD274, NOCT, RPL21, RPL9, HNRNPU,
GTPBP10, CENPU, BUD31, MAP1LC3B, HOMER1, AKIRIN1, FAT1, SCFD2, COX19, UBE2I, DHX57, DNAAF19, PRKCI, ING3, TSN, CD55, FAP, RFX1, UBA1
